# inositol trisphosphate phosphatase activity

Organism: Drosophila melanogaster
Source: Gene Ontology annotations
Aspect: molecular function
Evidence codes: IBA biological aspect of ancestor

Catalysis of the reaction: myo-inositol trisphosphate + H2O = myo-inositol bisphosphate + phosphate.

Genes annotated directly (2):
- CG6805 (uncharacterized protein): enables, IBA
- CG9784 (uncharacterized protein): enables, IBA

Further genes annotated to more specific terms (3):
- 5PtaseI (Inositol polyphosphate-5-phosphatase type I)
- Ocrl (Oculocerebrorenal syndrome of Lowe)
- Synj (Synaptojanin)

Identifier: GO:0046030
Synonyms: IP(3) phosphatase activity; IP3 phosphatase activity
Parent terms: is a inositol phosphate phosphatase activity
Child terms with annotated genes: inositol-polyphosphate 5-phosphatase activity (3)
